GO term: daunorubicin metabolic process
Species: Canis lupus familiaris
Database: Gene Ontology annotations
Description: The chemical reactions and pathways involving daunorubicin, a chemotherapeutic of the anthracycline family that is given as a treatment for some types of cancer.
Identifier: GO:0044597
Parent terms: is a glycoside metabolic process; is a polyketide metabolic process; is a ketone metabolic process
Aspect: biological process
Evidence codes: IBA biological aspect of ancestor

Genes annotated directly (1):
- AKR1C3 (aldo-keto reductase family 1, member C3 (3-alpha hydroxysteroid dehydrogenase, type II)): involved in, IBA
